Organism: Mus musculus
Source: TFLink, small-scale evidence

Targets (7):
- Chrne (cholinergic receptor, nicotinic, epsilon polypeptide): inferred by curator [TRRUST]; PMID 29087512, 17304221
- Cox4i1 (cytochrome c oxidase subunit 4I1): chromatin immunoprecipitation assay, inferred by curator [GTRD, TRRUST]; PMID 22992721, 29087512, 27924024
- Cyp7b1 (cytochrome P450, family 7, subfamily b, polypeptide 1): inferred by curator [TRRUST]; PMID 29087512, 19729835
- Il10 (interleukin 10): inferred by curator [TRRUST]; PMID 21454555, 29087512
- Il7r (interleukin 7 receptor): inferred by curator [TRRUST]; PMID 29087512, 18390712
- Skp2 (S-phase kinase-associated protein 2): chromatin immunoprecipitation assay, inferred by curator [GTRD, TRRUST]; PMID 12907639, 29087512, 27924024
- Sod3 (superoxide dismutase 3, extracellular): inferred by curator [TRRUST]; PMID 12374566, 29087512

Transcription factor: Gabpa (GA repeat binding protein, alpha)
